GO term: postsynaptic intermediate filament cytoskeleton
Species: Canis lupus familiaris
Database: Gene Ontology annotations
Description: The intermediate filament cytoskeleton that is part of a postsynapse.
Identifier: GO:0099160
Parent terms: is a intermediate filament cytoskeleton; is a postsynaptic cytoskeleton
Aspect: cellular component
Evidence codes: IBA biological aspect of ancestor; IEA electronic annotation

Genes annotated directly (3):
- NEFL (neurofilament light chain): is active in, IBA; IEA | located in, IEA
- INA (internexin neuronal intermediate filament protein alpha): is active in, IBA | located in, IEA
- NEFM (neurofilament medium chain): is active in, IBA | located in, IEA
